POP5
Homo sapiens, Harmonizome dataset Pathway Commons Protein-Protein Interactions

processing of precursor 5, ribonuclease P/MRP subunit (S. cerevisiae).  (NCBI Entrez Gene Database, 51367)

Link: http://www.ncbi.nlm.nih.gov/gene/51367
Set type: interacting protein
Association: protein-protein associations from low-throughput or high-throughput protein-protein interaction data
Measurement: association by data aggregation

Genes (423):
A1CF ABCF1 ABT1 ACLY ACOT9 ADD1 ADD3 AIMP1 AIMP2 AKAP8 ALYREF AP2A1 APEX1 API5 ARRB1 ASF1A ASPH ATIC AUH BCLAF1 BUD23 BYSL C19orf53 CAPRIN1 CCAR1
CCDC124 CCT2 CCT3 CCT4 CCT5 CCT6A CCT7 CDC5L CHCHD1 CIRBP CKAP5 CLPB CNP COBLL1 CPSF1 CPSF2 CPSF6 CPSF7 CSDE1 CSNK2B CTNND1 CWF19L1 DARS1 DAZAP1 DBR1
DDX1 DDX17 DDX18 DDX21 DDX39B DDX3X DDX3Y DDX42 DDX46 DDX47 DDX5 DDX54 DDX55 DDX6 DECR1 DHRS2 DHX15 DHX16 DHX38 DHX9 DIS3 DKC1 DNAJC9 DPY30 DRG1
DTYMK DUS3L EFTUD2 EHHADH EIF2S1 EIF2S2 EIF2S3 EIF3A EIF3C EIF3D EIF3F EIF3L EIF4A1 EIF4B EIF4E EIF4G1 EIF4H EIF5B ELAVL1 EMG1 EML4 EPB41L2 EPRS1 ERI1 ESF1
EWSR1 EXOSC4 EXOSC6 FARP1 FASTKD2 FBL FEN1 FN1 FUBP1 FUS FXR1 G3BP1 G3BP2 GAR1 GEMIN5 GPKOW GTF2B GTF2E2 GTF2I GTPBP1 GTPBP10 GUF1 H1-0 H1-2 H1-4
H3-3A H4C6 HDLBP HEXIM1 HEXIM2 HKDC1 HMGB1 HMGB2 HMGB3 HNF4A HNRNPA0 HNRNPA1 HNRNPA2B1 HNRNPA3 HNRNPAB HNRNPD HNRNPDL HNRNPF HNRNPH1 HNRNPH3 HNRNPK HNRNPL HNRNPLL HNRNPM HNRNPR
HNRNPU HS2ST1 HSDL2 HSPA1B HSPA8 HSPA9 IARS1 IGF2BP1 IGF2BP2 IGF2BP3 IK ILF2 ILF3 IMP3 IMPDH2 KARS1 KHDRBS1 KHSRP KPNB1 LAD1 LARP1 LDHA LIG3 LRPPRC LRRC47
LRRC59 LSM1 LSM14A LSM14B LSM2 LSM3 LSM6 LSM7 LUC7L LUC7L2 LUC7L3 LYZ MAP4 MARCKS MARCKSL1 MARS1 MCM3 MCM5 ME2 MICU1 MOGS MPHOSPH10 MRPS12 MSH2 MSH6
MTREX MYBBP1A NAA38 NARS1 NELFA NELFB NELFCD NFATC2IP NME1 NME2 NMT1 NOA1 NOB1 NOC4L NOLC1 NONO NOP9 NPLOC4 NSUN2 NUCLEOLIN NUDT21 NXF1 P4HB PABPN1 PARP1
PBXIP1 PCBP1 PCBP2 PDF PECR PEG10 PEG3 PES1 PGD PIP4K2A PLK1 PLOD1 POLD1 POLR1C POLR2B POLR2C POLR2E POLR2H POLR3A POLR3C POLR3D POLRMT POP1 POP4 PPP1CA
PPP1R10 PRKDC PRMT1 PRP4K PRPF19 PRPF31 PRPF6 PRPF8 PRRC2A PSPC1 PTBP1 PUF60 PUS1 PUS7 QARS RARS1 RBM10 RBM12 RBM14 RBM15 RBM19 RBM27 RBM3 RBM39 RBM42
RBMX RCC1 RECQL RFC1 RFC4 RNMT RPL17 RPL22 RPL23 RPL23A RPL24 RPL26 RPL26L1 RPL27A RPL3 RPL31 RPL35 RPL36A RPL38 RPL5 RPL8 RPN1 RPP14 RPP25 RPP30
RPS10 RPS11 RPS12 RPS13 RPS14 RPS15A RPS17 RPS18 RPS2 RPS23 RPS24 RPS25 RPS26 RPS27 RPS28 RPS29 RPS3 RPS3A RPS4X RPS4Y1 RPS4Y2 RPS6 RPS7 RPS8 RPS9
RRP12 RSL1D1 RTCB RTRAF SART1 SCAF4 SDAD1 SERBP1 SF3A1 SF3A3 SF3B1 SF3B2 SF3B3 SF3B5 SFPQ SGPL1 SLIRP SMARCC1 SMU1 SND1 SNRNP200 SNRNP70 SNRPA SNRPA1 SNRPB2
SNRPC SNRPD1 SNRPD2 SNRPD3 SNRPE SPATS2L SREK1 SRP14 SRP9 SRPRA SRRT SRSF1 SRSF11 SRSF2 SRSF3 SRSF4 SRSF5 SRSF6 SRSF7 SRSF9 SSB SSBP1 STRAP SUB1 SUPT5H
SUPV3L1 SYNCRIP TAF15 TARDBP TBL2 TCP1 TFAM TFB2M TFPI THRAP3 TIA1 TJP1 TJP2 TMEM214 TOP1 TOX4 TRA2B TRIM25 TRIM28 TRMT112 TRMT2A TRMT6 TRMT61A TSLIG2 TSLIG3A
TSLIG3B TSN TSR1 TUBA1C TUBB U2AF1 U2AF2 U2SURP UBAP2L UBC USP10 USP39 USP7 VARS2 XRCC5 XRCC6 XRN2 YTHDF2 ZC3H15 ZC3H4 ZC3HAV1 ZNF787 ZRANB2
